Compounds and their targets, Probes & Drugs
Organism: Homo sapiens

PD229599: HCRTR1 (cellular pActivity 5.68)
RTIOXA-43: HCRTR1 (cellular pActivity 7.62); HCRTR2 (cellular pActivity 7.62)
Orexin receptor antagonist 2: HCRTR1 (cellular pActivity 7.69); HCRTR2 (cellular pActivity 9.78)
Vornorexant: HCRTR1 (cellular pActivity 8.98); HCRTR2 (cellular pActivity 8.9)
Orexin 2 Receptor Agonist: HCRTR2 (agonist; biochemical pActivity 6.5; cellular pActivity 7.44); HCRTR1 (agonist; biochemical pActivity 6.0; cellular pActivity 6.58)
(R)-YNT-3708: HCRTR2 (agonist; biochemical pActivity 6.77; cellular pActivity 6.78); HCRTR1 (agonist; biochemical pActivity 8.11; cellular pActivity 6.13)
alixorexton: HCRTR2 (agonist; biochemical pActivity 7.0)
T-516: HCRTR2 (agonist; biochemical pActivity 7.84)
CVN45502: HCRTR2 (antagonist; biochemical pActivity 4.66); HCRTR1 (antagonist; biochemical pActivity 7.9; cellular pActivity 7.86)
ACT 335827: HCRTR2 (antagonist; biochemical pActivity 6.3; cellular pActivity 6.38); HCRTR1 (antagonist; biochemical pActivity 7.4)
TCS-OX2-29: HCRTR2 (antagonist; biochemical pActivity 7.2)
compound 11 [PMID: 15261275]: HCRTR2 (antagonist; biochemical pActivity 8.3); HCRTR1 (antagonist; biochemical pActivity 5.3)
FILOREXANT: HCRTR2 (antagonist; biochemical pActivity 9.1; cellular pActivity 8.83); HCRTR1 (antagonist; biochemical pActivity 8.7; cellular pActivity 8.58)
Cp-1: HCRTR2 (antagonist; biochemical pActivity 9.2); HCRTR1 (antagonist; biochemical pActivity 7.59)
CVN766: HCRTR2 (biochemical pActivity 4.89); HCRTR1 (antagonist; biochemical pActivity 8.1; cellular pActivity 7.98)
PD174407: HCRTR2 (biochemical pActivity 5.07; cellular pActivity 5.07); HCRTR1 (biochemical pActivity 7.64; cellular pActivity 7.64)
PD174401: HCRTR2 (biochemical pActivity 5.12; cellular pActivity 5.12); HCRTR1 (biochemical pActivity 8.38; cellular pActivity 8.38)
PD174376: HCRTR2 (biochemical pActivity 5.19; cellular pActivity 5.19); HCRTR1 (biochemical pActivity 7.44; cellular pActivity 7.44)
PD174395: HCRTR2 (biochemical pActivity 5.25; cellular pActivity 5.25); HCRTR1 (biochemical pActivity 8.1; cellular pActivity 8.1)
PD174386: HCRTR2 (biochemical pActivity 5.27; cellular pActivity 5.27); HCRTR1 (biochemical pActivity 7.57; cellular pActivity 7.57)
PD174364: HCRTR2 (biochemical pActivity 5.27; cellular pActivity 5.27); HCRTR1 (biochemical pActivity 8.08; cellular pActivity 8.08)
PD174388: HCRTR2 (biochemical pActivity 5.33; cellular pActivity 5.33); HCRTR1 (biochemical pActivity 7.74; cellular pActivity 7.75)
PD174362: HCRTR2 (biochemical pActivity 5.37; cellular pActivity 5.37); HCRTR1 (biochemical pActivity 8.17; cellular pActivity 8.17)
PD174382: HCRTR2 (biochemical pActivity 5.38; cellular pActivity 5.38); HCRTR1 (biochemical pActivity 7.68; cellular pActivity 7.68)
PD174366: HCRTR2 (biochemical pActivity 5.42; cellular pActivity 5.42); HCRTR1 (biochemical pActivity 7.85; cellular pActivity 7.85)
PD174403: HCRTR2 (biochemical pActivity 5.68; cellular pActivity 5.68); HCRTR1 (biochemical pActivity 7.46; cellular pActivity 7.46)
PD174360: HCRTR2 (biochemical pActivity 5.85; cellular pActivity 5.85); HCRTR1 (biochemical pActivity 6.66; cellular pActivity 6.66)
PD174374: HCRTR2 (biochemical pActivity 5.92; cellular pActivity 5.92); HCRTR1 (biochemical pActivity 9.0; cellular pActivity 9.0)
PD174405: HCRTR2 (biochemical pActivity 5.96; cellular pActivity 5.96); HCRTR1 (biochemical pActivity 8.33; cellular pActivity 8.33)
PD174369: HCRTR2 (biochemical pActivity 5.96; cellular pActivity 5.96); HCRTR1 (biochemical pActivity 9.0; cellular pActivity 9.0)
PD174371: HCRTR2 (biochemical pActivity 6.08; cellular pActivity 6.08); HCRTR1 (biochemical pActivity 9.0; cellular pActivity 9.0)
JNJ-54717793: HCRTR2 (biochemical pActivity 6.16); HCRTR1 (biochemical pActivity 7.8)
PD174392: HCRTR2 (biochemical pActivity 6.29; cellular pActivity 6.29); HCRTR1 (biochemical pActivity 7.92; cellular pActivity 7.92)
BI-5121: HCRTR2 (biochemical pActivity 7.02); HCRTR1 (antagonist; biochemical pActivity 8.66; cellular pActivity 8.8)
Orexin 2 Receptor Agonist 2: HCRTR2 (biochemical pActivity 9.08; cellular pActivity 9.08)
DORA-22: HCRTR2 (biochemical pActivity 9.28); HCRTR1 (biochemical pActivity 8.0)
(S)-YNT-3708: HCRTR2 (cellular pActivity 5.78); HCRTR1 (cellular pActivity 5.44)
OXA (17-33) acetate: HCRTR2 (cellular pActivity 6.73); HCRTR1 (cellular pActivity 8.08)
PD231547: HCRTR2 (cellular pActivity 7.6)
PD144141: HCRTR2; HCRTR1
